# CDK18 (cyclin dependent kinase 18)

Organism: Homo sapiens
Source: KEA3, GTEx.coexp library
Content: genes co-expressed with the kinase across GTEx samples

Co-expressed genes (300):
ABCA2, ACBD5, ADARB2, ADARB2-AS1, ADORA1, AGPAT4, AMER2, ANKRD40, ANKS1B, ANLN, APLN, APLP1, ARHGAP22, ARL8A, ASB1, ASPA, ATG4C, B3GAT1, BCAS1, BDNF-AS, BHLHE41, C10orf90, C12orf76, C18orf32, C1orf122,
C21orf91, C22orf46P, CA14, CARNS1, CCP110, CDK2AP1, CERCAM, CHADL, CHRM5, CHST6, CLDND1, CLIP2, CLN8, CMC2, CMTM5, CNDP1, CNP, CNTN2, CNTNAP4, COLGALT2, CORO2B, CPB2-AS1, CPEB1-AS1, CRIPT, CTNNA3,
DBNDD2, DENND5A, DNAJB2, DNAJC6, DOHH, DPYSL2, DPYSL5, DSCAML1, DTNB, DYNC1LI2, EDIL3, EMC2, ENOPH1, ENPP2, ENPP4, ENPP6, ERMN, ETFRF1, EVI2A, FA2H, FAHD2CP, FAM124A, FAM13C, FAM171A1, FAM219A,
FAM222A, FBXW4, FEZ1, FGF1, FGFR2, FIS1, FMNL2, FN3K, FNTB, FRMD5, GAL3ST1, GATB, GDF1, GDF11, GFAP, GJC2, GMFB, GOLGA7, GPM6B, GPR151, GPR37, GPR62, GPRC5B, HAPLN2, HCN2,
HDAC2-AS2, HDHD2, HHATL, HIPK2, HOXD1, HSD17B3-AS1, IL1RAPL1, JAKMIP3, KCNH8, KCNJ10, KCNQ1DN, KIAA1755, KIF1C, KIF5B, KIF6, KLHL32, KLK6, LACC1, LAMP2, LANCL1, LARP6, LDLRAD4, LGI3, LHPP, LINC00320,
LINC00323, LINC00609, LINC00639, LINC00940, LINC01102, LINC01103, LINC01310, LINC01315, LINC01445, LINC01549, LINC01608, LINC01630, LINC01792, LINC01877, LINC01978, LINC02226, LINC02473, LINC03122, LLGL1, LMCD1-AS1, LPAR1, LRRC63, LRRC8D, MAG, MAGEC3,
MAP4, MAP4K4, MAP6D1, MAP7, MAPRE2, MARCKSL1, MBP, MEGF10, MGAT5, MOB3B, MOBP, MOG, MPC1, MPP2, MRPL48, MTMR10, MTURN, MVB12B, MYRF, NACAD, NALCN, NCAM1, NENF, NIFK-AS1, NIPA1,
NIPAL3, NKAIN2, NKX2-2, NKX6-2, NTM-AS1, OLIG1, OLIG2, OMG, OR2L13, OR2L2, OR9A2, OSBPL1A, P2RX7, PAAF1, PACC1, PACS2, PAIP2B, PAQR4, PAQR6, PAQR8, PCDH9, PCSK6, PDE1C, PDE6B, PEA15,
PEX5L, PHACTR3, PIP4K2A, PKP4, PLAAT3, PLCL1, PLEKHB1, PLP1, PMP2, POLR2F, POMGNT1, POT1-AS1, POU3F3, PRR18, PRRG1, PRTFDC1, PSRC1, PTP4A2, PTPRD, PXK, QDPR, QKI, RAB33A, RAPGEF5, RASGRP3,
RASSF2, RBM11, RFTN2, RNF13, RNF141, RNF220, ROGDI, ROM1, S100B, SAP18, SCOC, SEC14L5, SEMA4D, SEPTIN4, SEPTIN8, SGK3, SH3GL3, SH3TC2, SHTN1, SIRT2, SLAIN1, SLC24A2, SLC35A5, SLC44A1, SLC48A1,
SLC5A11, SLCO1A2, SNORC, SORT1, SOX8, SPOCK3, SRP14-DT, ST18, STMN4, SVIP, SYNDIG1, SYNJ2, TBC1D12, TBCB, TCEAL7, TF, TJAP1, TLCD5, TMC7, TMEFF1, TMEM144, TMEM151A, TMEM229A, TMEM235, TMEM278,
TMEM63A, TMTC4, TNFRSF21, TP53INP2, TRAK2, TRIM2, TRIM41, TSR2, TTLL7, TTYH2, TUBA1A, UGT8, VASH1, VXN, WNK1, ZCCHC17, ZCRB1, ZDHHC14, ZEB2, ZFP57, ZFYVE16, ZNF271P, ZNF536, ZNF664, ZNF708
